His-Purkinje system cell differentiation
Sus scrofa, Gene Ontology annotations

The process in which a relatively unspecialized cell acquires the specialized structural and/or functional features of a cell of the His-Purkinje system. These cells form the fibers regulate cardiac muscle contraction in the ventricles.

Identifier: GO:0060932
Parent terms: is a cardiac muscle cell differentiation; part of His-Purkinje system development
Child terms with annotated genes: atrioventricular bundle cell differentiation (2)
Aspect: biological process
Evidence codes: IEA electronic annotation

Genes annotated directly (1):
- IRX3 (iroquois homeobox 3): involved in, IEA

Further genes annotated to more specific terms (1):
- TBX5 (T-box transcription factor 5)
